Organism: Homo sapiens
Source: miEAA, GO Annotations indirect mature

microRNAs (76):
- hsa-miR-16-5p
- hsa-miR-4725-3p
- hsa-miR-4779
- hsa-miR-6847-3p
- hsa-miR-21-3p
- hsa-miR-4510
- hsa-miR-519a-3p
- hsa-miR-1296-5p
- hsa-miR-148b-3p
- hsa-miR-125b-5p
- hsa-miR-1178-3p
- hsa-miR-1-3p
- hsa-miR-15b-5p
- hsa-miR-185-5p
- hsa-miR-891b
- hsa-miR-122b-3p
- hsa-miR-93-3p
- hsa-miR-31-5p
- hsa-miR-126-3p
- hsa-miR-29a-3p
- hsa-miR-4749-3p
- hsa-miR-216a-5p
- hsa-miR-6769a-3p
- hsa-miR-107
- hsa-miR-421
- hsa-miR-6805-5p
- hsa-miR-4756-5p
- hsa-miR-374b-5p
- hsa-miR-6130
- hsa-miR-26a-5p
- hsa-miR-519c-3p
- hsa-miR-29b-3p
- hsa-miR-6127
- hsa-let-7c-5p
- hsa-miR-331-3p
- hsa-miR-124-3p
- hsa-miR-1913
- hsa-miR-484
- hsa-miR-6873-5p
- hsa-miR-486-3p
- hsa-miR-204-5p
- hsa-miR-29c-3p
- hsa-miR-106b-5p
- hsa-miR-224-5p
- hsa-miR-133a-3p
- hsa-miR-519b-3p
- hsa-miR-1207-3p
- hsa-miR-7106-5p
- hsa-miR-193b-3p
- hsa-miR-20a-3p
- hsa-miR-324-3p
- hsa-miR-6133
- hsa-miR-1321
- hsa-miR-15a-5p
- hsa-miR-423-3p
- hsa-miR-765
- hsa-miR-335-5p
- hsa-miR-6129
- hsa-miR-330-3p
- hsa-miR-6783-5p
- hsa-miR-452-5p
- hsa-miR-2467-3p
- hsa-miR-30c-5p
- hsa-miR-133b
- hsa-miR-361-3p
- hsa-miR-9-5p
- hsa-miR-4739
- hsa-miR-608
- hsa-miR-6887-3p
- hsa-miR-3914
- hsa-miR-137-3p
- hsa-miR-375-3p
- hsa-miR-195-5p
- hsa-miR-4313
- hsa-miR-6780b-5p
- hsa-miR-4271

microRNA set: Cdc42 protein signal transduction (GO:0032488)
